Organism: Homo sapiens
Source: MSigDB 2026.2.Hs, GO biological process

Members (77):
ADCY10, ADCYAP1R1, AKT1, AKT2, APP, ARNT, ARPP19, AVPR1B, CD244, CREB1, CRY1, CTDSPL2, DDB1, DGAT2, DYRK2, EGF, EPM2AIP1, FOXO1, GAPDHS, GCG, GCK, GPER1, GPLD1, HAS2, HIF1A,
IFNG, IGF1, IGF2, INS, INSR, IRS1, IRS2, LHCGR, MIR103A1, MIR107, MLST8, MLXIPL, MTOR, NFKB1, NNMT, NTSR1, P2RX7, P2RY1, P2RY6, PDGFB, PFKFB1, PFKFB2, PFKFB3, PFKFB4, PHKA1,
PHKG2, PMAIP1, PPARGC1A, PPP1CA, PPP1R3B, PPP1R3E, PRKAA1, PRKAA2, PRKACA, PRKAG1, PRKAG2, PRKAG3, PRXL2C, PSEN1, PTH, PTH1R, PTPN2, RPTOR, SIRT1, SIRT7, SLC45A3, SLC4A4, SNCA, SORBS1, SRC,
UCHL1, ZBTB20

Gene set: GOBP_POSITIVE_REGULATION_OF_CARBOHYDRATE_METABOLIC_PROCESS
positive regulation of carbohydrate metabolic process
Exact source: GO:0045913
